Organism: Mus musculus (genes given as human orthologs)
Source: Harmonizome dataset MPO Gene-Phenotype Associations
Set type: phenotype
Association: gene-phenotype associations from phenotyping studies of knockout mice
Measurement: association by various assays depending on phenotype

Genes (39):
BMP4, CACNA1S, CHUK, DEAF1, DHRS3, EYA1, FGFR2, FLNB, HOXB3, HOXD1, HOXD3, HS2ST1, HYAL2, KMT2A, LMO4, MBTD1, MESP2, MLLT3, MSGN1, MYF5, NDC1, PAX1, PDS5A, PHC1, PHC2,
PPP5C, PSEN1, RAI1, RARA, RARB, RARG, RPL38, SCMH1, SEMA3A, SHH, SIX1, TBX6, TBXT, TSHZ1

Set: cervical vertebral fusion
A congenital anomaly characterized by a joining (fusion) of two or more cervical vertebral bodies with one another. (Human Phenotype Ontology, HP_0002949)
Link: http://www.informatics.jax.org/searches/Phat.cgi?id=MP:0004620
